PD227163
Homo sapiens, Probes & Drugs

Targets (6):
- ALDH1A1 (aldehyde dehydrogenase 1 family member A1): biochemical pActivity 4.6
- AMPC: biochemical pActivity 5.3
- FFP: biochemical pActivity 4.1
- HPGD (15-hydroxyprostaglandin dehydrogenase): biochemical pActivity 4.5
- L3MBTL1 (L3MBTL histone methyl-lysine binding protein 1): biochemical pActivity 5.35
- RORC (RAR related orphan receptor C): biochemical pActivity 6.0
